microRNA set: positive regulation of reciprocal meiotic recombination (GO:0010845)
Species: Mus musculus
Database: miEAA, GO Annotations indirect mature

microRNAs (5):
- mmu-miR-1195
- mmu-miR-298-5p
- mmu-miR-5135
- mmu-miR-709
- mmu-miR-759
